# regulation of TORC1 signaling

Organism: Xenopus laevis
Source: Gene Ontology annotations
Aspect: biological process
Evidence codes: IEA electronic annotation; ISS sequence or structural similarity

Any process that modulates the frequency, rate or extent of TORC1 signaling.

Genes annotated directly (3):
- samtor.S (S-adenosylmethionine sensor upstream of mTORC1 S homeolog): acts upstream of or within, ISS
- kics2.L (KICSTOR subunit 2 L homeolog): acts upstream of or within, IEA
- kics2.S (KICSTOR subunit 2 S homeolog): acts upstream of or within, IEA

Further genes annotated to more specific terms (27):
rnf152.S, seh1l.S, castor1.L, rragd.S, castor2.S, klhl22.L, rnf152.L, sesn3.S, sesn1.L, sesn2.L, lamtor3l.L, castor2.L, lamtor1.S, klhl22.S, rragc.S, lamtor2.S, lamtor5.S, gpr137b.L, sesn3.L, rragd.L, wdr24.L, lamtor2.L, lamtor3.L, nprl2.S, akt1.S,
atm.L, seh1l.L

Identifier: GO:1903432
Synonyms: regulation of TORC1 signal transduction
Parent terms: is a regulation of TOR signaling
Regulates: regulates TORC1 signaling
Child terms with annotated genes: negative regulation of TORC1 signaling (12); positive regulation of TORC1 signaling (16)
